NFATC1 (nuclear factor of activated T cells 1) (part 1 of 5)
Homo sapiens, GTRD 20.06

Method: at least one ChIP-seq meta-cluster of the factor in the promoter, -1000 to +100 bp from the transcription start site

Bound genes (15196):
A2M A2M-AS1 A4GALT AAAS AACS AADAT AAGAB AAK1 AAMDC AAMP AANAT AAR2 AARS1 AARS2 AARSD1 AASDH AASDHPPT AASS AATF ABCA11P ABCA12 ABCA15P ABCA17P ABCA3 ABCA5
ABCA6 ABCA7 ABCB10 ABCB6 ABCB7 ABCB8 ABCB9 ABCC1 ABCC10 ABCC12 ABCC4 ABCC5 ABCC8 ABCD1 ABCD3 ABCD4 ABCE1 ABCF1 ABCF2 ABCF3 ABCG2 ABHD1 ABHD10 ABHD11 ABHD12
ABHD13 ABHD14A ABHD14A-ACY1 ABHD14B ABHD16A ABHD17A ABHD17B ABHD17C ABHD18 ABHD2 ABHD3 ABHD5 ABHD6 ABHD8 ABI1 ABI2 ABI3 ABI3BP ABITRAM ABL1 ABL2 ABLIM1 ABLIM2 ABLIM3 ABR
ABRACL ABRAXAS1 ABRAXAS2 ABT1 ABTB1 ABTB2 AC000067.1 AC000068.3 AC000403.1 AC001226.1 AC002091.1 AC002310.2 AC002310.4 AC002456.1 AC002470.1 AC003092.1 AC003101.2 AC003102.1 AC003986.1 AC003991.1 AC004053.1 AC004233.3 AC004466.2 AC004522.3 AC004706.1
AC004771.3 AC004771.4 AC004803.1 AC004825.2 AC004830.2 AC004832.4 AC004839.2 AC004895.1 AC004908.2 AC005154.3 AC005229.4 AC005253.1 AC005256.1 AC005288.1 AC005332.1 AC005332.4 AC005342.1 AC005342.2 AC005523.1 AC005540.1 AC005618.1 AC005696.1 AC005757.1 AC005759.1 AC005779.2
AC005785.1 AC005786.2 AC005845.1 AC005912.2 AC005944.1 AC006026.3 AC006063.1 AC006116.9 AC006159.1 AC006205.1 AC006213.2 AC006238.1 AC006449.6 AC006504.7 AC006581.1 AC007029.1 AC007250.1 AC007513.1 AC007637.1 AC007663.3 AC007663.4 AC007686.3 AC007786.3 AC007834.1 AC007881.3
AC007923.4 AC007950.2 AC007952.4 AC008083.2 AC008115.1 AC008121.2 AC008280.3 AC008403.3 AC008443.4 AC008507.2 AC008543.5 AC008572.1 AC008622.2 AC008686.1 AC008735.1 AC008735.2 AC008738.1 AC008750.5 AC008763.1 AC008764.6 AC008870.3 AC008875.1 AC008897.2 AC008937.3 AC009065.7
AC009093.4 AC009095.1 AC009097.4 AC009118.2 AC009126.1 AC009133.4 AC009163.7 AC009309.1 AC009403.2 AC009509.2 AC009511.2 AC009560.1 AC009570.1 AC009812.1 AC009831.1 AC009961.1 AC010198.1 AC010223.1 AC010271.2 AC010273.2 AC010319.3 AC010320.1 AC010327.5 AC010333.3 AC010336.1
AC010336.2 AC010485.1 AC010487.3 AC010542.2 AC010632.1 AC010654.1 AC010761.2 AC010913.1 AC010973.2 AC010997.3 AC011389.2 AC011445.2 AC011450.1 AC011466.1 AC011468.5 AC011481.1 AC011495.3 AC011498.1 AC011586.1 AC011676.1 AC011815.1 AC011815.2 AC011899.3 AC012150.1 AC012213.4
AC012306.2 AC012307.1 AC012313.7 AC012313.9 AC012358.3 AC012368.1 AC012467.1 AC012508.2 AC012510.1 AC012615.1 AC012676.3 AC012676.4 AC013394.1 AC013403.2 AC013451.2 AC013472.3 AC013480.1 AC013565.3 AC013726.1 AC015660.3 AC015795.1 AC015802.4 AC015813.1 AC015813.4 AC015819.2
AC015849.2 AC015871.4 AC015912.1 AC015912.3 AC016027.1 AC016027.3 AC016257.1 AC016526.4 AC016722.1 AC016738.1 AC016773.1 AC016831.1 AC016876.3 AC017083.1 AC017104.3 AC018653.1 AC018653.3 AC018761.2 AC018926.2 AC019131.1 AC019254.1 AC020558.1 AC020659.2 AC020661.4 AC020765.2
AC020900.1 AC020910.5 AC020922.4 AC020934.2 AC020978.4 AC021188.1 AC021422.1 AC022007.1 AC022098.2 AC022098.4 AC022154.1 AC022182.1 AC022201.2 AC022364.1 AC022509.4 AC022613.2 AC022706.1 AC022726.1 AC022784.6 AC022916.1 AC023137.1 AC023302.1 AC023389.1 AC023509.3 AC023790.2
AC023908.1 AC024267.3 AC024267.6 AC024575.1 AC024909.1 AC025262.1 AC025287.2 AC025442.1 AC025521.1 AC025575.1 AC025766.1 AC025857.2 AC026124.2 AC026191.1 AC026202.2 AC026202.3 AC026471.1 AC026471.4 AC026691.1 AC026803.2 AC027031.2 AC027088.1 AC027237.4 AC027290.1 AC027644.3
AC027682.6 AC034102.3 AC034102.6 AC034223.1 AC036222.2 AC040914.1 AC044839.2 AC044839.3 AC044849.1 AC048341.2 AC051619.6 AC053503.5 AC055811.3 AC063948.1 AC064801.1 AC064836.3 AC067817.1 AC067930.1 AC067960.1 AC068025.1 AC068196.1 AC068205.2 AC068385.1 AC068473.2 AC068473.5
AC068580.1 AC068700.1 AC068724.1 AC068790.6 AC068831.6 AC068987.2 AC069185.1 AC069209.1 AC069213.1 AC073046.1 AC073050.1 AC073133.2 AC073263.2 AC073314.1 AC073508.3 AC073530.1 AC073575.2 AC073842.2 AC073896.4 AC073957.1 AC074011.1 AC074029.3 AC074032.1 AC074044.1 AC074212.1
AC078802.1 AC078846.1 AC079171.1 AC079305.1 AC079313.2 AC079336.1 AC079447.1 AC079600.3 AC079834.2 AC079949.1 AC080013.5 AC083843.2 AC083880.1 AC084018.1 AC084018.2 AC084082.1 AC084125.1 AC084809.1 AC084866.2 AC087239.1 AC087276.2 AC087280.2 AC087289.2 AC087388.1 AC087500.2
AC087565.1 AC087749.2 AC087752.3 AC090115.1 AC090360.1 AC090409.1 AC090527.3 AC090607.5 AC090617.1 AC090617.3 AC090630.1 AC090826.2 AC090970.2 AC091096.1 AC091133.3 AC091212.1 AC091271.1 AC091564.6 AC091917.1 AC091965.1 AC092120.1 AC092139.1 AC092143.2 AC092162.2 AC092171.4
AC092265.1 AC092279.1 AC092295.1 AC092567.1 AC092720.1 AC092725.1 AC092807.3 AC092849.2 AC092944.1 AC093010.2 AC093152.1 AC093249.2 AC093503.1 AC093512.1 AC093620.1 AC093677.2 AC093865.1 AC096649.1 AC097372.1 AC098614.1 AC098850.2 AC098934.4 AC099066.1 AC099343.2 AC099541.1
AC099811.5 AC100778.3 AC100786.2 AC100791.2 AC100793.2 AC100835.1 AC103591.3 AC103691.2 AC103702.1 AC103724.3 AC103808.3 AC103858.1 AC103952.1 AC104123.1 AC104187.1 AC104389.5 AC104506.1 AC104521.1 AC104564.2 AC104564.3 AC104662.1 AC104695.4 AC105020.6 AC105046.1 AC105137.2
AC105935.1 AC106028.2 AC106028.4 AC106028.5 AC106739.1 AC106874.1 AC108134.2 AC108134.3 AC108463.2 AC108727.1 AC108751.4 AC109347.2 AC109349.1 AC110285.5 AC110285.6 AC110769.2 AC112219.2 AC112220.2 AC112236.2 AC113189.1 AC114271.1 AC114488.3 AC114489.1 AC114730.1 AC114808.1
AC114956.1 AC114956.3 AC115618.2 AC116021.1 AC116036.2 AC117383.1 AC117394.2 AC118553.1 AC120024.1 AC120114.2 AC122710.1 AC123595.2 AC125494.1 AC127002.2 AC127496.5 AC128709.1 AC131212.1 AC131254.2 AC131934.1 AC132872.1 AC132872.2 AC133550.3 AC133552.5 AC134043.2 AC134349.1
AC134682.1 AC134772.1 AC135048.2 AC135050.5 AC135178.4 AC135782.3 AC135895.1 AC136475.4 AC136475.5 AC136475.7 AC136475.8 AC137590.2 AC137630.3 AC137834.2 AC137894.1 AC138207.4 AC138466.1 AC138512.1 AC139149.1 AC139530.1 AC139887.1 AC142472.1 AC144450.1 AC144836.1 AC145207.2
AC145285.3 AC145285.6 AC147067.1 AC148477.4 AC211476.2 AC233280.1 AC233976.1 AC233992.3 AC239799.1 AC242426.2 AC242426.3 AC243547.2 AC243571.2 AC243585.1 AC243585.2 AC243960.1 AC243965.2 AC244453.1 AC244453.3 AC245014.3 AC245052.1 AC245140.2 AC246680.1 ACAA1 ACAA2
ACACA ACAD10 ACAD11 ACAD8 ACAD9 ACADM ACADSB ACADVL ACAP1 ACAP2 ACAP3 ACAT1 ACAT2 ACBD3 ACBD4 ACBD5 ACCS ACD ACE2 ACER2 ACIN1 ACKR2 ACKR3 ACKR5 ACLY
ACO2 ACOT12 ACOT13 ACOT2 ACOT7 ACOT8 ACOT9 ACOX1 ACOX2 ACOX3 ACOXL ACP1 ACP2 ACP6 ACRBP ACSF2 ACSL1 ACSL3 ACSL4 ACSL6 ACSM1 ACSS1 ACSS2 ACSS3 ACTB
ACTG1 ACTG1P25 ACTL6A ACTMAP ACTN1 ACTN1-DT ACTN3 ACTN4 ACTR10 ACTR1B ACTR2 ACTR3 ACTR3B ACTR5 ACTR6 ACTR8 ACTRT3 ACVR1 ACVR1B ACVR2A ACVR2B ACVRL1 ACY1 ACYP2 AD000671.3
ADA ADAM10 ADAM11 ADAM15 ADAM17 ADAM22 ADAM28 ADAM7 ADAM9 ADAMTS1 ADAMTS10 ADAMTS17 ADAMTS3 ADAMTS4 ADAMTS6 ADAMTS7 ADAMTS7P4 ADAMTS9 ADAMTSL1 ADAMTSL4 ADAMTSL4-AS2 ADAMTSL5 ADAP1 ADAP2 ADAR
ADARB1 ADARB2-AS1 ADAT1 ADAT2 ADAT3 ADCK1 ADCK2 ADCK5 ADCY4 ADCY5 ADCY6 ADCY6-DT ADCY7 ADCY9 ADD1 ADD3 ADD3-AS1 ADGRA3 ADGRB2 ADGRD1 ADGRE3 ADGRE5 ADGRF3 ADGRG1 ADGRG6
ADGRL1-AS1 ADGRL4 ADH5 ADIPOR1 ADIPOR2 ADISSP ADK ADM ADNP ADNP2 ADO ADPGK ADPRH ADPRM ADPRS ADRM1 ADSL ADSS1 ADTRP AEBP2 AEN AF111167.1 AF129075.2 AF129408.1 AF131216.4
AF213884.3 AF230666.1 AFAP1 AFAP1L1 AFDN AFF1 AFF3 AFF4 AFF4-DT AFG1L AFG2A AFG2B AFG3L2 AFMID AFTPH AGA AGAP1 AGAP2 AGAP2-AS1 AGAP3 AGBL2 AGBL5 AGBL5-AS1 AGER AGFG1
AGFG2 AGGF1 AGK AGK-DT AGL AGO1 AGO2 AGO3 AGO4 AGPAT1 AGPAT2 AGPAT3 AGPAT4 AGPAT5 AGPS AGPS-DT AGTPBP1 AGTRAP AHCTF1 AHCY AHCYL1 AHCYL2 AHDC1 AHI1 AHI1-DT
AHNAK AHNAK2 AHR AHRR AHSA1 AHSA2P AIDA AIF1L AIFM1 AIG1 AIMP1 AIMP2 AIP AIRIM AJAP1 AJUBA AK1 AK2 AK3 AK6 AK7 AK9 AKAP1 AKAP1-DT AKAP10
AKAP12 AKAP13 AKAP17A AKAP19 AKAP2 AKAP3 AKAP7 AKAP8 AKAP8L AKAP9 AKIP1 AKIRIN1 AKIRIN2 AKNA AKR1A1 AKR1B1 AKR1B15 AKR1C3 AKR1D1 AKR7A2 AKT1 AKT1S1 AKT2 AKT3 AKTIP
AL008635.1 AL008718.2 AL020996.1 AL020997.2 AL021707.3 AL021707.5 AL021878.2 AL022157.1 AL022313.2 AL023803.3 AL023806.1 AL023881.1 AL024497.1 AL031123.2 AL031432.3 AL031665.2 AL031710.2 AL031848.2 AL033528.2 AL034428.1 AL035420.3 AL035427.1 AL035701.1 AL049569.1 AL049597.2
AL049780.2 AL049796.1 AL078612.1 AL080276.2 AL080284.1 AL109614.1 AL109741.3 AL109811.4 AL109945.1 AL117332.1 AL117335.1 AL118558.3 AL121672.3 AL121761.1 AL121772.2 AL121829.2 AL121845.4 AL121906.1 AL121906.2 AL121944.1 AL121985.1 AL121992.2 AL132801.1 AL132857.1 AL133346.1
AL133396.2 AL133551.1 AL135818.1 AL135905.1 AL136131.3 AL136141.1 AL136172.1 AL136309.4 AL136982.7 AL137009.1 AL137060.3 AL137798.1 AL137802.1 AL137802.2 AL137856.1 AL138762.1 AL138767.1 AL138831.1 AL138831.2 AL138895.1 AL138962.1 AL138966.2 AL139099.1 AL139099.4 AL139130.1
AL139246.5 AL139280.1 AL139288.1 AL139327.2 AL139384.2 AL139412.1 AL139424.1 AL157400.5 AL157813.1 AL157888.1 AL157904.1 AL158151.3 AL158152.2 AL158211.3 AL158817.1 AL158832.1 AL158835.2 AL160291.1 AL160408.3 AL161421.1 AL161669.1 AL161729.1 AL161756.1 AL161937.1 AL162171.1
AL162231.2 AL162258.2 AL162385.2 AL162386.2 AL162412.1 AL162741.1 AL353622.2 AL353708.1 AL353708.3 AL353771.1 AL353801.3 AL353803.2 AL353803.4 AL354707.1 AL354872.2 AL354892.1 AL354919.2 AL355001.2 AL355076.2 AL355297.2 AL355297.3 AL355803.1 AL356441.1 AL356488.2 AL356652.1
AL357033.3 AL357054.4 AL357078.1 AL357140.2 AL357314.1 AL357518.1 AL358115.1 AL358472.4 AL358933.1 AL359258.2 AL359397.1 AL359636.1 AL359643.2 AL359711.2 AL359878.1 AL360169.1 AL360181.1 AL360182.2 AL360268.1 AL360270.1 AL360270.2 AL365273.1 AL365295.1 AL365436.2 AL390816.1
AL391069.3 AL391097.1 AL391262.1 AL391422.3 AL392046.1 AL392172.1 AL442128.2 AL445248.1 AL445471.2 AL445493.2 AL445645.1 AL449266.1 AL449423.1 AL450003.1 AL450423.1 AL450992.1 AL451085.1 AL512604.3 AL512625.2 AL513211.1 AL513320.1 AL513523.3 AL583722.1 AL583810.1 AL589765.6
AL590438.1 AL590714.1 AL590787.1 AL591167.1 AL591212.1 AL591845.1 AL592295.4 AL596094.1 AL627171.1 AL645465.1 AL645608.1 AL645939.4 AL645941.1 AL645941.3 AL662844.4 AL663074.1 AL672277.1 AL691403.2 AL731566.3 AL731577.2 ALAD ALAS1 ALCAM ALDH16A1 ALDH18A1
ALDH1A1 ALDH1A2 ALDH1A3 ALDH1A3-AS1 ALDH1B1 ALDH1L1 ALDH2 ALDH3A1 ALDH3A2 ALDH3B1 ALDH4A1 ALDH5A1 ALDH6A1 ALDH7A1 ALDH8A1 ALDH9A1 ALDOA ALDOC ALG1 ALG10 ALG10B ALG11 ALG12 ALG13 ALG14
ALG1L9P ALG2 ALG3 ALG5 ALG6 ALG8 ALG9 ALK ALKBH1 ALKBH2 ALKBH3 ALKBH4 ALKBH5 ALKBH6 ALKBH7 ALKBH8 ALMS1 ALOX5 ALPK1 ALS2 ALX3 ALYREF AMACR AMBRA1 AMD1
AMDHD2 AMER1 AMH AMIGO2 AMIGO3 AMMECR1 AMMECR1L AMN1 AMN1-AS1 AMOT AMOTL2 AMPD2 AMPD3 AMT AMZ2 AMZ2P1 ANAPC1 ANAPC10 ANAPC11 ANAPC13 ANAPC15 ANAPC16 ANAPC2 ANAPC4 ANAPC5
ANAPC7 ANG ANGEL1 ANGEL2 ANGPT2 ANGPTL2 ANGPTL4 ANGPTL6 ANK2 ANKFY1 ANKH ANKHD1 ANKHD1-DT ANKHD1-EIF4EBP3 ANKIB1 ANKLE2 ANKMY1 ANKMY2 ANKRA2 ANKRD1 ANKRD10 ANKRD11 ANKRD11-AS2 ANKRD12 ANKRD13A
ANKRD13B ANKRD13C ANKRD13C-DT ANKRD13D ANKRD16 ANKRD17 ANKRD17-DT ANKRD18B ANKRD23 ANKRD24 ANKRD26 ANKRD27 ANKRD28 ANKRD31 ANKRD33 ANKRD33B ANKRD33BP1 ANKRD34A ANKRD36 ANKRD36B ANKRD37 ANKRD39 ANKRD40 ANKRD42 ANKRD42-DT
ANKRD44 ANKRD46 ANKRD49 ANKRD50 ANKRD52 ANKRD53 ANKRD54 ANKRD6 ANKRD66 ANKRD7 ANKRD9 ANKS1A ANKS3 ANKS6 ANKUB1 ANKZF1 ANO10 ANO6 ANO7 ANP32A ANP32B ANP32E ANTKMT ANTXR1 ANTXR2
ANXA1 ANXA11 ANXA2 ANXA2R ANXA2R-AS1 ANXA3 ANXA4 ANXA5 ANXA6 AOPEP AP000347.2 AP000350.5 AP000640.1 AP000692.2 AP000757.2 AP000769.2 AP000781.1 AP000786.1 AP000892.1 AP000894.4 AP000911.1 AP000915.1 AP000936.1 AP001062.1 AP001062.2
AP001062.3 AP001107.3 AP001160.2 AP001160.3 AP001172.2 AP001178.1 AP001178.3 AP001189.5 AP001267.1 AP001267.2 AP001269.4 AP001412.1 AP001432.1 AP001437.1 AP001453.1 AP001619.1 AP001972.4 AP002433.1 AP002856.3 AP003068.1 AP003419.2 AP003419.3 AP003472.2 AP003717.1 AP003718.1
AP004609.1 AP004609.3 AP005131.2 AP005329.3 AP006287.2 AP006621.2 AP1AR AP1B1 AP1G1 AP1G2 AP1M1 AP1S1 AP1S2 AP2A1 AP2A2 AP2B1 AP2M1 AP2S1 AP3B1 AP3D1 AP3M1 AP3M2 AP3S1 AP3S2 AP4B1
AP4E1 AP4M1 AP4S1 AP5M1 AP5S1 AP5Z1 APAF1 APBA1 APBA3 APBB1 APBB2 APBB3 APC APEH APEX1 APEX2 APH1A APH1B API5 APIP APLF APLN APLP2 APMAP APOBEC3C
APOBEC3D APOBEC3F APOBEC3G APOBR APOL2 APOL3 APOLD1 APOO APOOL APP APP-DT APPBP2 APPL1 APPL2 APRT APTR APTX AQP1 AQR AR ARAF ARAP1 ARAP2-AS1 ARAP3 ARB2A
ARCN1 AREL1 ARF1 ARF3 ARF4 ARF5 ARF6 ARFGAP1 ARFGAP2 ARFGAP3 ARFGEF1 ARFGEF1-DT ARFGEF2 ARFIP1 ARFIP2 ARFRP1 ARG2 ARGLU1 ARHGAP1 ARHGAP11A ARHGAP11B-DT ARHGAP12 ARHGAP17 ARHGAP18 ARHGAP19
ARHGAP19-SLIT1 ARHGAP20 ARHGAP21 ARHGAP22 ARHGAP23 ARHGAP24 ARHGAP25 ARHGAP26 ARHGAP27 ARHGAP27P1-BPTFP1-KPNA2P3 ARHGAP28 ARHGAP29 ARHGAP29-AS1 ARHGAP31-AS1 ARHGAP32 ARHGAP4 ARHGAP42 ARHGAP42-AS1 ARHGAP45 ARHGAP5 ARHGAP9 ARHGDIA ARHGDIB ARHGDIG ARHGEF1
ARHGEF10 ARHGEF11 ARHGEF12 ARHGEF15 ARHGEF17 ARHGEF17-AS1 ARHGEF18 ARHGEF19 ARHGEF2 ARHGEF2-AS1 ARHGEF2-AS2 ARHGEF26-AS1 ARHGEF28 ARHGEF3 ARHGEF33 ARHGEF37 ARHGEF39 ARHGEF40 ARHGEF6 ARHGEF7 ARHGEF9 ARID1A ARID1B ARID2 ARID3A
ARID3B ARID4A ARID4B ARID5A ARID5B ARIH1 ARIH2 ARIH2OS ARK2N ARL10 ARL13B ARL14EP ARL15 ARL16 ARL2 ARL2-SNX15 ARL2BP ARL3 ARL4A ARL4D ARL5A ARL5B ARL6 ARL6IP1 ARL6IP4
ARL6IP5 ARL6IP6 ARL8A ARL8B ARLN ARMC1 ARMC10 ARMC2 ARMC5 ARMC6 ARMC7 ARMC8 ARMC9 ARMCX2 ARMCX3 ARMCX4 ARMCX5 ARMCX5-GPRASP2 ARMCX6 ARMH1 ARMH3 ARMH4 ARNT ARNT2 ARPC1A
ARPC1B ARPC2 ARPC3 ARPC4 ARPC4-TTLL3 ARPC5 ARPC5L ARPIN ARPIN-AP3S2 ARPP19 ARRB1 ARRDC1 ARRDC1-AS1 ARRDC2 ARRDC3 ARRDC3-AS1 ARSA ARSB ARSD ARSG ARSJ ARSK ART4 ARV1 ARVCF
ASAH1 ASAH2B ASAP1 ASB1 ASB13 ASB16-AS1 ASB6 ASB8 ASB9 ASCC1 ASCC2 ASCC3 ASF1A ASF1B ASGR1 ASH1L ASH2L ASL ASNS ASNSD1 ASPH ASPHD1 ASPHD2 ASPSCR1 ASRGL1
ASS1 ASTE1 ASTL ASTN2 ASXL1 ASXL2 ASXL3 ATAD1 ATAD2 ATAD2B ATAD3A ATAD3B ATAT1 ATE1 ATF1 ATF2 ATF3 ATF4 ATF5 ATF6 ATF6-DT ATF6B ATF7 ATF7-NPFF ATF7IP
ATF7IP2 ATG10 ATG101 ATG12 ATG13 ATG14 ATG16L1 ATG16L2 ATG2A ATG2B ATG3 ATG4A ATG4B ATG4C ATG4D ATG5 ATG7 ATG9A ATG9B ATIC ATL1 ATL2 ATL3 ATM ATMIN
ATN1 ATOH8 ATOSA ATOSB ATOX1 ATP10D ATP11A ATP11B ATP11C ATP13A1 ATP13A3 ATP13A4 ATP1A1 ATP1A1-AS1 ATP1A2 ATP1A3 ATP1B1 ATP1B3 ATP23 ATP2A1 ATP2A1-AS1 ATP2A2 ATP2B1 ATP2B1-AS1 ATP2B4
ATP2C1 ATP5F1A ATP5F1B ATP5F1C ATP5F1D ATP5F1E ATP5IF1 ATP5MC1 ATP5MC2 ATP5MC3 ATP5ME ATP5MF ATP5MF-PTCD1 ATP5MG ATP5MJ ATP5MK ATP5PB ATP5PD ATP5PF ATP5PO ATP6AP1 ATP6AP1-DT ATP6AP2 ATP6V0A1 ATP6V0A2
ATP6V0B ATP6V0C ATP6V0CP3 ATP6V0D1 ATP6V0D1-DT ATP6V0E1 ATP6V0E2 ATP6V0E2-AS1 ATP6V1A ATP6V1B2 ATP6V1C1 ATP6V1D ATP6V1E1 ATP6V1E2 ATP6V1F ATP6V1G1 ATP6V1G2 ATP6V1G2-DDX39B ATP6V1H ATP7B ATP8A1 ATP8B1 ATP8B2 ATP8B3 ATP9B
ATPAF1 ATPAF2 ATPSCKMT ATR ATRAID ATRN ATRX ATXN1 ATXN10 ATXN1L ATXN2 ATXN2L ATXN7 ATXN7L1 ATXN7L3 ATXN7L3-AS1 AUNIP AUP1 AURKA AURKAIP1 AURKB AURKC AUTS2 AVEN AVL9
AVPI1 AVPR2 AXDND1 AXIN1 AXIN2 AXL AZI2 AZIN1 AZIN2 B2M B3GALNT1 B3GALNT2 B3GALT4 B3GALT6 B3GALT9 B3GAT3 B3GLCT B3GNT2 B3GNT5 B3GNT7 B3GNT8 B3GNT9 B4GALT1 B4GALT1-AS1 B4GALT2
B4GALT3 B4GALT4 B4GALT5 B4GALT7 B4GAT1 B4GAT1-DT B9D1 B9D2 BAALC BABAM1 BABAM2 BACC1 BACE1 BACE1-AS BACE2 BACH2 BAD BAG1 BAG2 BAG3 BAG4 BAG5 BAG6 BAHCC1 BAIAP2
BAIAP2-DT BAIAP3 BAK1 BAMBI BANF1 BANK1 BANP BAP1 BARD1 BASP1 BASP1-AS1 BATF2 BATF3 BAX BAZ1A BAZ1A-AS1 BAZ1B BAZ2A BAZ2B BBC3 BBIP1 BBLN BBOF1 BBS1 BBS10
BBS12 BBS2 BBS4 BBS5 BBS7 BBS7-DT BBX BCAM BCAN-AS2 BCAP29 BCAP31 BCAR1 BCAR3 BCAS2 BCAS3 BCAT1 BCAT2 BCCIP BCDIN3D BCDIN3D-AS1 BCKDHA BCKDHB BCKDK BCL2 BCL2A1
BCL2L1 BCL2L11 BCL2L12 BCL2L13 BCL2L2 BCL2L2-PABPN1 BCL3 BCL6 BCL6B BCL7B BCL7C BCL9 BCL9L BCLAF1 BCOR BCORL1 BCR BCS1L BDH2 BDKRB2 BDNF-AS BDP1 BECN1 BEND3 BEND6
BEND7 BET1 BET1L BEX3 BEX4 BFAR BFSP1 BFSP2 BHLHE40 BHLHE40-AS1 BICD1 BICD1-AS1 BICD2 BICDL1 BICRA BICRA-AS2 BICRAL BID BIN1 BIN2 BIN3 BIRC2 BIRC3 BIRC5 BIRC6
BISPR BIVM BKGD BLCAP BLK BLM BLMH BLOC1S1 BLOC1S2 BLOC1S3 BLOC1S4 BLOC1S5 BLOC1S5-TXNDC5 BLOC1S6 BLTP2 BLTP3A BLTP3B BLTP3B-DT BLVRA BLVRB BLZF1 BMAL1 BMAL2 BMERB1 BMF
BMI1 BMP1 BMP2K BMP2K-DT BMP4 BMP6 BMPR1B BMPR2 BMS1 BMS1P4 BMS1P4-AGAP5 BMX BNC1 BNC2 BNC2-AS1 BNIP1 BNIP2 BNIP3 BNIP3L BNIP3P42 BOC BOD1 BOD1L1 BOK BOLA1
BOLA3 BOLA3-DT BOP1 BORA BORCS5 BORCS7 BORCS8 BPGM BPHL BPNT1 BPNT2 BPTF BRAF BRAP BRAT1 BRCA1 BRCA2 BRCC3 BRD1 BRD10 BRD2 BRD3 BRD3OS BRD4 BRD8
BRD9 BRF1 BRF2 BRI3 BRICD5 BRIP1 BRIX1 BRK1 BRMS1 BROX BRPF1 BRPF3 BRSK1 BRSK2 BRWD1 BSCL2 BSDC1 BSG BSN BSNDP4 BST2 BTAF1 BTBD1 BTBD10 BTBD18
BTBD19 BTBD2 BTBD3 BTBD6 BTBD7 BTBD8 BTBD9 BTD BTF3 BTF3L4 BTG1 BTG2 BTG2-DT BTG3 BTG3-AS1 BTK BTN2A1 BTN2A2 BTN2A3P BTN3A2 BTNL12P BTRC BUB1 BUB3 BUD13
BUD13-DT BUD23 BUD31 BX255925.1 BX284668.6 BX322557.1 BX322559.1 BX323046.1 BX539320.1 BYSL BZW1 BZW1-AS1 BZW2 C10orf143 C10orf88 C10orf88B C11orf24 C11orf42 C11orf58 C11orf65 C11orf68 C11orf71 C11orf91 C11orf98 C12orf43
C12orf57 C12orf60 C12orf75 C12orf76 C14orf119 C14orf132 C14orf93 C15orf40 C15orf61 C16orf46 C16orf54 C16orf86 C16orf89 C16orf90 C16orf95 C16orf95-DT C17orf100 C17orf114 C17orf58 C17orf67 C17orf75 C18orf32 C18orf54 C19orf12 C19orf25
C19orf38 C19orf44 C19orf47 C19orf48P C19orf53 C19orf67 C19orf73 C19orf81 C1D C1GALT1 C1GALT1C1 C1GALT1C1L C1orf122 C1orf159 C1orf174 C1orf21 C1orf21-DT C1orf216 C1orf35 C1orf50 C1orf52 C1orf53 C1orf54 C1orf56 C1orf74
C1QBP C1QTNF1 C1QTNF2 C1QTNF5 C1QTNF6 C1RL C1RL-AS1 C2 C20orf204 C20orf96 C21orf58 C21orf91 C22orf23 C22orf39 C22orf46P C2CD2 C2CD2L C2CD3 C2CD4B C2CD5 C2orf15 C2orf42 C2orf68 C2orf69 C2orf76
C2orf80 C2orf92 C3 C3orf38 C3orf49 C3orf62 C3orf86P C4orf33 C4orf36 C4orf46 C5orf15 C5orf22 C5orf24 C5orf34 C5orf52 C6orf120 C6orf136 C6orf141 C6orf47 C6orf52 C6orf58 C6orf62 C6orf89 C7orf25 C8G
C8orf33 C8orf44 C8orf48 C8orf58 C8orf76 C9 C9orf152 C9orf163 C9orf43 C9orf72 C9orf78 C9orf85 CA12 CA13 CA5B CA5BP1 CA8 CA9 CAAP1 CAB39 CAB39L CABCOCO1 CABIN1 CABLES1 CABP1
CABP4 CABYR CACFD1 CACHD1 CACNB3 CACNG6 CACNG8 CACTIN CACUL1 CACYBP CAD CADM1 CADM4 CADPS2 CAGE1 CALB2 CALCOCO1 CALCOCO2 CALCRL CALD1 CALM1 CALM2 CALM3 CALML4 CALR
CALR3 CALU CAMK1 CAMK2B CAMK2D CAMK2G CAMK2N1 CAMK4 CAMKK1 CAMKK2 CAMKMT CAMLG CAMSAP1 CAMSAP2 CAMTA1 CAMTA2 CAND1 CANT1 CANX CAP1 CAP1P2 CAPG CAPN1 CAPN1-AS1 CAPN10
CAPN11 CAPN12 CAPN14 CAPN15 CAPN5 CAPN7 CAPNS1 CAPRIN1 CAPRIN2 CAPS2 CAPZA1 CAPZA2 CAPZB CARD10 CARD16 CARD19 CARD8 CARD8-AS1 CARF CARHSP1 CARHSP1-DT CARM1 CARNMT1 CARS1 CARS2
CASC16 CASC2 CASC3 CASD1 CASK CASKIN2 CASP10 CASP2 CASP3 CASP4 CASP4LP CASP6 CASP7 CASP8 CASP8AP2 CASP9 CASS4 CAST CASTOR1 CASTOR3P CAT CATIP CATIP-AS1 CATSPER1 CATSPER2P1
CATSPERD CATSPERE CATSPERG CAV1 CAV2 CAV2-DT CAVIN3 CBFA2T2 CBFB CBL CBLB CBLL1 CBLL1-AS1 CBLN3 CBR1 CBR3-AS1 CBR4 CBX1 CBX2 CBX3 CBX3P2 CBX4 CBX5 CBX6 CBX7
CBX8 CBY1 CBY3 CC2D1B CC2D2A CC2D2B CCAR1 CCAR2 CCDC102A CCDC102B CCDC106 CCDC107 CCDC110 CCDC112 CCDC117 CCDC12 CCDC120 CCDC121 CCDC122 CCDC124 CCDC125 CCDC126 CCDC127 CCDC134 CCDC137
CCDC138 CCDC14 CCDC142 CCDC146 CCDC15 CCDC157 CCDC159 CCDC163 CCDC169 CCDC169-SOHLH2 CCDC171 CCDC174 CCDC18 CCDC183-AS1 CCDC184 CCDC186 CCDC187 CCDC191 CCDC194 CCDC198 CCDC22 CCDC24 CCDC25 CCDC28A CCDC28A-AS1
CCDC28B CCDC3 CCDC30 CCDC32 CCDC34 CCDC40 CCDC43 CCDC47 CCDC50 CCDC51 CCDC57 CCDC59 CCDC6 CCDC61 CCDC62 CCDC66 CCDC69 CCDC7 CCDC71 CCDC71L CCDC77 CCDC80 CCDC82 CCDC83 CCDC85C
CCDC86 CCDC87 CCDC88A CCDC88B CCDC88C CCDC88C-DT CCDC9 CCDC90B CCDC91 CCDC92 CCDC93 CCDC97 CCDC9B CCL15 CCL16 CCL2 CCL22 CCL5 CCM2 CCM2L CCN1 CCN2 CCNA2 CCNB1 CCNB1IP1
CCNB2 CCNB3 CCNC CCND1 CCND2 CCND3 CCNDBP1 CCNE1 CCNE2 CCNF CCNG1 CCNG2 CCNH CCNI CCNJ CCNJL CCNK CCNL1 CCNL2 CCNO CCNO-DT CCNQ CCNT1 CCNT2 CCNY
CCNYL1 CCP110 CCPG1 CCR1 CCR10 CCR5 CCR5AS CCR7 CCRL2 CCS CCSAP CCSER1 CCSER2 CCT2 CCT3 CCT4 CCT5 CCT6A CCT6B CCT6P1 CCT6P3 CCT7 CCT8 CCZ1 CCZ1B
CCZ1P1 CD101 CD101-AS1 CD109 CD109-AS1 CD151 CD164 CD200 CD22 CD27-AS1 CD274 CD276 CD28 CD2BP2 CD320 CD36 CD37 CD40 CD44 CD46 CD47 CD5 CD52 CD55 CD58
CD59 CD63 CD63-AS1 CD68 CD69 CD72 CD80 CD81 CD82 CD86 CD9 CD93 CD99 CD99L2 CD99P1 CDADC1 CDAN1 CDC123 CDC14A CDC20 CDC20-DT CDC20B CDC23 CDC25A CDC25B
CDC25C CDC26 CDC27 CDC34 CDC37 CDC37L1 CDC37L1-DT CDC40 CDC42 CDC42BPA CDC42BPB CDC42EP1 CDC42EP2 CDC42EP3 CDC42EP4 CDC42EP5 CDC42SE1 CDC42SE2 CDC45 CDC50A CDC5L CDC7 CDC73 CDCA2 CDCA3
CDCA5 CDCA7L CDCA8 CDH11 CDH13 CDH13-AS2 CDH2 CDH22 CDH24 CDH5 CDHR3 CDIN1 CDIP1 CDIPT CDIPTOSP CDK10 CDK11A CDK11B CDK12 CDK13 CDK14 CDK16 CDK17 CDK19 CDK2
CDK20 CDK2AP1 CDK2AP2 CDK4 CDK5 CDK5R1 CDK5RAP1 CDK5RAP2 CDK5RAP3 CDK6 CDK6-AS1 CDK7 CDK8 CDK9 CDKAL1 CDKL1 CDKL2 CDKL3 CDKL5 CDKN1A CDKN1B CDKN1C CDKN2A CDKN2AIP CDKN2B
CDKN2B-AS1 CDKN2C CDKN2D CDKN3 CDNF CDO1 CDON CDPF1 CDR2 CDR2-DT CDR2L CDS2 CDSN CDV3 CDYL CDYL-AS1 CDYL2 CEACAM1 CEACAM16-AS1 CEACAM19 CEACAM21 CEBPB CEBPB-AS1 CEBPG CEBPZ
CEBPZOS CELF1 CELF2 CELF2-AS1 CELF5 CELSR3 CEMIP CEMIP2 CEMP1 CENATAC CENPA CENPBD1P CENPC CENPE CENPH CENPI CENPK CENPL CENPM CENPN CENPO CENPP CENPQ CENPS CENPS-CORT
CENPT CENPU CENPX CEP104 CEP112 CEP120 CEP126 CEP128 CEP135 CEP15 CEP152 CEP164 CEP170 CEP19 CEP192 CEP20 CEP250 CEP290 CEP295 CEP350 CEP41 CEP43 CEP44 CEP55 CEP57
CEP57L1 CEP63 CEP68 CEP70 CEP76 CEP78 CEP83 CEP83-DT CEP85 CEP85L CEP89 CEP95 CEP97 CEPT1 CERK CEROX1 CERS2 CERS5 CERS6 CES1 CES2 CES3 CES4A CETN2 CETN3
CETN3-AS1 CFAP119 CFAP184 CFAP20 CFAP20DC CFAP210 CFAP251 CFAP263 CFAP298 CFAP298-TCP10L CFAP36 CFAP410 CFAP418 CFAP44 CFAP46 CFAP52 CFAP53 CFAP57 CFAP61 CFAP68 CFAP69 CFAP70 CFAP77 CFAP96 CFAP97
CFAP97D1 CFB CFDP1 CFH CFL1 CFL1P1 CFL2 CFLAR CFLAR-AS1 CGAS CGGBP1 CGNL1 CGREF1 CGRRF1 CHAC1 CHAC2 CHAF1A CHAF1B CHAMP1 CHCHD1 CHCHD10 CHCHD2 CHCHD3 CHCHD4 CHCHD5
CHCHD6 CHCHD7 CHCT1 CHD1 CHD1L CHD2 CHD3 CHD4 CHD6 CHD7 CHD8 CHD9 CHD9NB CHEK1 CHEK2 CHERP CHFR CHIC1 CHIC2 CHILL1 CHKA CHKB CHKB-CPT1B CHKB-DT CHLSN
CHM CHML CHMP1A CHMP1B CHMP2A CHMP2B CHMP3 CHMP4A CHMP4B CHMP5 CHMP7 CHN1 CHN2 CHORDC1 CHP1 CHPF2 CHPT1 CHRAC1 CHRDL2 CHRM4 CHRNA10 CHRNA5 CHRNB1 CHRNE CHROMR
CHST1 CHST10 CHST11 CHST12 CHST14 CHST15 CHST2 CHST3 CHST6 CHST7 CHST8 CHSY1 CHSY3 CHTF18 CHTF8 CHTOP CHUK CHURC1 CHURC1-FNTB CIAO1 CIAO2A CIAO2B CIAO3 CIAPIN1 CIART
CIB1 CIB2 CIBAR1 CIBAR1-DT CIC CIDEA CIDEB CIDECP1 CIITA CILK1 CIMAP3 CIMIP2C CIMIP5 CIMIP6 CINP CIP2A CIPC CIRBP CIRSR CISD1 CISD2 CISD3 CISH CITED2 CITED4
CIZ1 CKAP2 CKAP2-DT CKAP2L CKAP4 CKAP5 CKLF CKLF-CMTM1 CKMT2-AS1 CKS1B CKS2 CLASP1 CLASP2 CLASRP CLBA1 CLCC1 CLCF1 CLCN2 CLCN3 CLCN4 CLCN5 CLCN6 CLCN7 CLCNKA CLCNKB
CLDN11 CLDN12 CLDN14-AS1 CLDN15 CLDN5 CLDN6 CLDN7 CLDND1 CLDND2 CLEC16A CLEC1A CLEC2B CLEC2D CLEC4GP1 CLEC4OP CLEC5A CLEC7A CLECL1P CLHC1 CLIC1 CLIC4 CLIC5 CLINT1 CLIP1 CLIP2
CLIP3 CLIP4 CLK1 CLK2 CLK3 CLK4 CLMAT3 CLMB CLN3 CLN5 CLN6 CLN8 CLN8-AS1 CLNS1A CLOCK CLP1 CLPB CLPP CLPTM1 CLPTM1L CLPX CLSPN CLSTN1 CLSTN3 CLTA
CLTB CLTC CLTCL1 CLU CLUH CLYBL CMAHP CMAS CMBL CMC1 CMC2 CMC4 CMIP CMPK1 CMPK2 CMTM3 CMTM7 CMTM8 CMTR1 CMTR2 CNBD2 CNBP CNDP2 CNEP1R1 CNGA1
CNGA4 CNIH1 CNIH3 CNIH4 CNKSR3 CNN2 CNN3 CNNM2 CNNM3 CNNM4 CNOT1 CNOT10 CNOT11 CNOT12 CNOT2 CNOT3 CNOT4 CNOT6 CNOT6L CNOT7 CNOT8 CNOT9 CNP CNPPD1 CNPY2
CNPY4 CNRIP1 CNST CNTD1 CNTLN CNTN1 CNTN4-AS2 CNTNAP1 CNTNAP2 CNTRL CNTROB COA1 COA3 COA4 COA5 COA6 COA6-AS1 COA8 COASY COBLL1 COG1 COG2 COG3 COG4 COG5
COG6 COG7 COG8 COIL COL12A1 COL13A1 COL16A1 COL18A1 COL1A2 COL21A1 COL23A1 COL27A1 COL3A1 COL4A1 COL4A2 COL4A5 COL4A6 COL5A1 COL5A3 COL6A1 COL6A4P1 COL8A1 COLEC12 COLGALT1 COMMD1
COMMD10 COMMD2 COMMD3 COMMD3-BMI1 COMMD4 COMMD5 COMMD6 COMMD7 COMMD8 COMMD9 COMT COMTD1 COP1 COPA COPB1 COPB2 COPB2-DT COPE COPG1 COPG2 COPS2 COPS3 COPS4 COPS5 COPS6
COPS7A COPS7B COPS8 COPS8-DT COPS9 COPZ1 COPZ2 COQ10A COQ10B COQ2 COQ5 COQ6 COQ7 COQ7-DT COQ8A COQ8B COQ9 CORO1A CORO1B CORO1C CORO2A CORO2B CORO6 CORO7 CORO7-PAM16
COSMOC COTL1 COX10 COX10-DT COX11 COX14 COX15 COX16 COX17 COX18 COX19 COX20 COX4I1 COX5A COX5B COX6A1 COX6B1 COX6C COX7A2 COX7A2L COX7B COX7C COX7CP3 COX8A COXFA4
CPAMD8 CPAP CPB2-AS1 CPD CPE CPEB2 CPEB2-DT CPEB3 CPEB4 CPLANE1 CPLANE2 CPNE1 CPNE2 CPNE3 CPNE4 CPNE5 CPNE7 CPNE8 CPOX CPQ CPS1 CPSF1 CPSF2 CPSF3 CPSF4
CPSF6 CPSF7 CPT1A CPT1C CPT2 CPTP CPVL CRACD CRACDL CRACR2B CRADD CRAMP1 CRAT CRBN CRCP CREB1 CREB3 CREB3L2 CREB3L4 CREB5 CREBBP CREBL2 CREBRF CREBZF CREG1
CRELD1 CRELD2 CREM CRIM1 CRIM1-DT CRIP2 CRIPT CRISPLD1 CRISPLD2 CRK CRKL CRLF1 CRLF2 CRLF3 CRLS1 CRMP1 CRNKL1 CROCC CROCCP2 CROCCP3 CROT CRPPA CRTAP CRTC1 CRTC2
CRTC3 CRTC3-AS1 CRY1 CRY2 CRYBA4 CRYBB2P1 CRYBG3 CRYL1 CRYZ CRYZL1 CRYZL2P CRYZL2P-SEC16B CS CSAD CSDE1 CSE1L CSE1L-DT CSF1 CSF2RB CSGALNACT1 CSGALNACT2 CSGALNACT2-DT CSHL1 CSK CSKMT
